Organism: Mus musculus
Source: miEAA, miRTarBase mature

microRNAs (1):
mmu-miR-223-3p

microRNA set: Kidins220
